# ZR-75-30

Organism: Homo sapiens
Source: Harmonizome dataset COSMIC Cell Line Gene CNV Profiles
Set type: cell line
Association: gene-cell line associations by copy number variation of gene across cell lines
Measurement: copy number variation by microarray

High copy number (283):
LHX1, AATF, MIR2909, CBX1, TNFAIP1, ACACA, SARM1, SLC46A1, MIR4523, CRYBA1, SEBOX, MIR4723, NFE2L1, CUEDC1, VTN, POLDIP2, NUFIP2, MIR1203, VMA12, SNX11, SRSF1, DYNLL2, VEZF1, SLC13A2, TAOK1,
FLJ45513, BLTP2, PHB1, SPAG5-AS1, CEP95, FAM117A, MSX2P1, DDX5, EPX, TSPOAP1, PIGS, UNC119, MIR142, MPO, ABI3, PHOSPHO1, GNGT2, LPO, TAC4, ALDOC, SUPT6H, OR4D2, SPAG5, KAT7, SDF2,
OR4D1, MKS1, ZNF652, RSKR, FLJ40194, FOXN1, SMURF2, LOC440434, GIP, MIR10A, ARHGAP27P1, TBC1D3, B4GALNT2, IGF2BP1, MYO18A, PLEKHM1P1, HOXB5, HOXB3, TSPOAP1-AS1, HOXB4, HOXB6, HOXB1, HOXB2, UBE2Z, MIR3185,
HOXB9, SNF8, MIR196A1, MRPL45, SKAP1, TTLL6, ATP5MC1, HOXB-AS3, CALCOCO2, HOXB-AS1, SOCS7, HOXB13, TSNARE1, MIR4472-1, GPR179, MCM4, PRKDC, LINC00051, EPOP, MIR4726, MIR4734, GLI4, SPMAP1, RPL23, ZFP41,
SRCIN1, LASP1, GPIHBP1, MLLT6, ZNF696, ARHGAP23, LASP1NB, MIR4727, SNORA21, TOP1MT, CISD3, PIP4K2B, MROH5, LRRC37A11P, CWC25, FBXO47, PSMB3, PTP4A3, PCGF2, KIFC2, PARP10, PPM1D, GPR20, MIR939, CPSF1,
YWHAZ, SLC39A4, TONSL, LY6H, VPS28, FBXL6, APPBP2, CHCT1, CATSPERQ, SLC52A2, MIR1234, PLEC, ZFTRAF1, SNX31, PABPC1, ADCK5, FOXH1, LOC100131347, SCRT1, LOC392232, BCAS3, USP32, TRPA1, SLC45A4, PLXDC1,
LINC00534, GRHL2, DENND3, CHRAC1, AGO2, SYBU, KCNK9, RIMS2, ENY2, TRHR, EMC2, EIF3E, TRAPPC9, NUDCD1, EBAG9, PTK2, PKHD1L1, ORMDL3, TMEM74, ANGPT1, KCNV1, GSDMB, MIR30D, MIR30B, RAD21-AS1,
MIR3610, UTP23, KHDRBS3, RAD21, ZFAT-AS1, LOC286094, EIF3H, AARD, ZFAT, ZPBP2, LINC00536, MED30, SLC30A8, TNFRSF11B, COLEC10, MAL2, STARD3, SAMD12-AS1, PNMT, CCN3, TAF2, DSCC1, TCAP, ENPP2, ASAP1-IT1,
MIR4728, EXT1, MIR5194, GRB7, PGAP3, MIEN1, ERBB2, CYRIB, ASAP1, IKZF3, GSDMC, DERL1, SACK1A, SACK1A-AS1, SAMD12, ZHX2, MIR4663, C8orf76, DEPTOR, KLHL38, ZHX1, ATAD2, HAS2, HAS2-AS1, SNTB1,
FBXO32, NTAQ1, MTBP, ANXA13, COL14A1, FAM91A1, MRPL13, SNORA31, FER1L6, CCDC26, LINC00861, SNORA25, LRATD2, KSR1, MIR4522, TBC1D3P5, WSB1, UBE2V2, PCAT1, WDR97, SHARPIN, MROH1, EXOSC4, OPLAH, GPAA1,
CYC1, SPATC1, MAF1, HSF1, DGAT1, GRINA, BOP1, MIR1206, RBIS, LOC100132891, E2F5, MIR1205, MIR1208, MIR1207, CA1, CA13, LRRCC1, RALYL, LINC02912, CCAT1, NDRG1, POU5F1B, CCN4, SLA, MIR2053,
CSMD3, PHF20L1, TMEM71, TRPS1, TG, SNORD112, MIR1204, PVT1

Low copy number (102):
- KRTAP6-2 (keratin associated protein 6-2)
- KRTAP21-3 (keratin associated protein 21-3)
- KRTAP22-2 (keratin associated protein 22-2)
- KRTAP22-1 (keratin associated protein 22-1)
- KRTAP19-8 (keratin associated protein 19-8)
- KRTAP19-5 (keratin associated protein 19-5)
- KRTAP20-3 (keratin associated protein 20-3)
- KRTAP20-4 (keratin associated protein 20-4)
- KRTAP6-3 (keratin associated protein 6-3)
- KRTAP19-4 (keratin associated protein 19-4)
- KRTAP19-2 (keratin associated protein 19-2)
- KRTAP19-3 (keratin associated protein 19-3)
- KRTAP19-1 (keratin associated protein 19-1)
- KRTAP21-2 (keratin associated protein 21-2)
- KRTAP21-1 (keratin associated protein 21-1)
- KRTAP6-1 (keratin associated protein 6-1)
- KRTAP20-1 (keratin associated protein 20-1)
- KRTAP11-1 (keratin associated protein 11-1)
- KRTAP20-2 (keratin associated protein 20-2)
- KRTAP13-3 (keratin associated protein 13-3)
- KRTAP7-1 (keratin associated protein 7-1)
- KRTAP19-7 (keratin associated protein 19-7)
- KRTAP13-1 (keratin associated protein 13-1)
- KRTAP15-1 (keratin associated protein 15-1)
- KRTAP8-1 (keratin associated protein 8-1)
- TIAM1 (TIAM Rac1 associated GEF 1)
- KRTAP13-4 (keratin associated protein 13-4)
- KRTAP19-6 (keratin associated protein 19-6)
- LTN1 (listerin E3 ubiquitin protein ligase 1)
- LINC00161 (long independently transcribed non-coding RNA 161)
- RWDD2B (RWD domain containing 2B)
- USP16 (ubiquitin specific peptidase 16)
- HEMK2 (HemK methyltransferase 2, ETF1 glutamine and histone H4 lysine)
- CYYR1 (cysteine and tyrosine rich 1)
- LINC00113 (long independently transcribed non-coding RNA 113)
- CCT8 (chaperonin containing TCP1 subunit 8)
- MAP3K7CL (MAP3K7 C-terminal like)
- LINC00189 (long independently transcribed non-coding RNA 189)
- LINC00314 (long independently transcribed non-coding RNA 314)
- GRIK1-AS2 (GRIK1 antisense RNA 2)
- GRIK1 (glutamate ionotropic receptor kainate type subunit 1)
- LINC00320 (long independently transcribed non-coding RNA 320)
- D21S2088E (D21S2088E)
- RNU6-67P (RNA, U6 small nuclear 67, pseudogene)
- LINC00308 (long independently transcribed non-coding RNA 308)
- MIR4759 (microRNA 4759)
- APP (amyloid beta precursor protein)
- LINC00317 (long independently transcribed non-coding RNA 317)
- BACH1 (BTB domain and CNC homolog 1)
- ADAMTS5 (ADAM metallopeptidase with thrombospondin type 1 motif 5)
- ADAMTS1 (ADAM metallopeptidase with thrombospondin type 1 motif 1)
- GABPA (GA binding protein transcription factor subunit alpha)
- CLDN17 (claudin 17)
- KRTAP27-1 (keratin associated protein 27-1)
- LINC00307 (long independently transcribed non-coding RNA 307)
- CLDN8 (claudin 8)
- LINC00515 (long independently transcribed non-coding RNA 515)
- GRIK1-AS1 (GRIK1 antisense RNA 1)
- MIR155HG (MIR155 host gene)
- KRTAP23-1 (keratin associated protein 23-1)
- LOC339622
- JAM2 (junctional adhesion molecule 2)
- ATP5PF (ATP synthase peripheral stalk subunit F6)
- MIR4327 (microRNA 4327)
- LINC00158 (long independently transcribed non-coding RNA 158)
- MRPL39 (mitochondrial ribosomal protein L39)
- KRTAP24-1 (keratin associated protein 24-1)
- KRTAP13-2 (keratin associated protein 13-2)
- MIR155 (microRNA 155)
- KRTAP26-1 (keratin associated protein 26-1)
- KRTAP25-1 (keratin associated protein 25-1)
- RHD (Rh blood group D antigen)
- NCAM2 (neural cell adhesion molecule 2)
- TMPRSS15 (transmembrane serine protease 15)
- CHODL (chondrolectin)
- USP25 (ubiquitin specific peptidase 25)
- C21orf91 (chromosome 21 open reading frame 91)
- C21orf91-OT1 (C21orf91 overlapping transcript 1)
- MIRLET7C (microRNA let-7c)
- BTG3 (BTG anti-proliferation factor 3)
- LINC03147 (long independently transcribed non-coding RNA 3147)
- MIR125B2 (microRNA 125b-2)
- MIR99A (microRNA 99a)
- CXADR (CXADR cell adhesion molecule)
- LINC01549 (long independently transcribed non-coding RNA 1549)
- NRIP1 (nuclear receptor interacting protein 1)
- SNORD74 (small nucleolar RNA, C/D box 74)
- AMY2A (amylase alpha 2A)
- AMY1A (amylase alpha 1A)
- DEFB4A (defensin beta 4A)
- FAM90A7 (family with sequence similarity 90 member A7)
- SPAG11A (sperm associated antigen 11A)
- DEFB107B (defensin beta 107B)
- FAM90A10 (family with sequence similarity 90 member A10)
- DEFB107A (defensin beta 107A)
- DEFB105A (defensin beta 105A)
- ZNF705B (zinc finger protein 705B)
- DEFB106A (defensin beta 106A)
- DEFB4B (defensin beta 4B)
- DEFB104B (defensin beta 104B)
- SPAG11B (sperm associated antigen 11B)
- DEFB103A (defensin beta 103A)
